Organism: Homo sapiens
Source: Harmonizome dataset TISSUES Text-mining Tissue Protein Expression Evidence Scores
Set type: tissue
Association: protein-tissue associations from automated text-mining of biomedical literature
Measurement: association by text-mining

Genes (974):
IL1B, MMP3, MMP1, TNF, MMP13, CD68, IL6, IL1A, TIMP1, IL17A, ACAN, IL1RN, PTGS2, TNFRSF11B, CD4, CCL2, PHB2, VCAM1, ICAM1, PADI4, BCKDHA, COMP, TGFB1, TNFRSF1B, MMP9,
MMP2, ADAMTS5, CRP, CHI3L1, ADAMTS4, PRG4, CD44, FN1, TNFSF11, CXCL8, ACP3, MMP14, ADAMTS3, JUN, CTSK, CDH11, PLG, TAC1, FGF2, TLR2, UGDH, CD163, TLR4, IL4, CXCL12,
PADI2, SELE, IL10, CSF2, TIMP2, NFKBIA, CCR6, B2M, IGHV4-39, CCL3, IL18, IL32, CCL20, HAS3, HAS2, CXCL10, CHI3L2, SOX9, HAS1, TNFRSF1A, OSM, CASP3, AKT1, ACP1, ALB,
VEGFA, STAT3, IGHV3-9, CTSB, PRTN3, CCR5, MIF, CD55, IL2, CXCR3, ITGA4, CALCA, CCL5, TP53, KAT5, CXCL5, PLA2G1B, PTGES, CTSD, CD79A, NPS, CTSS, CXCL1, SEBOX, BMP2,
ITGAL, IL15, S100A9, BSG, TLR3, MEFV, ITGA5, THY1, HSPD1, CD40, MMP8, FOS, CD38, PLAU, CXCL13, KNG1, HMGB1, IL17RC, PLA2G4A, PTGER4, MAPK8, FASLG, MIR146A, PTGS1, CASP8,
JAK2, HBA2, IL23A, FPR2, SAA1, CD58, ITGAM, HBA1, LTA, COL2A1, TGM4, CD40LG, MMP19, IL33, S100A8, ANXA5, CD34, IL22, PMFBP1, TNFRSF12A, CCL13, NR4A2, SAA2, TIMP3, TCTA,
GUSB, C5AR1, IGLV7-43, TNC, TNFSF10, CILP, ADAMTS7, STAT1, LAMP3, DDR2, CCR1, PPBP, PLA2G10, IKBKE, BCAN, PLA2G2A, CD69, PPARG, CD19, CXCL9, S100A12, F2RL1, MMP10, TNFRSF6B, TGFB3,
C6orf47, ALPG, ALPL, ALPP, CCN2, TRAF6, IGF1, RPS19, CXCR6, NOTCH1, ZNF658B, ZNF658, ADAMTS12, FSTL1, CXCL16, FGF1, SPP1, CTSL, CCR2, BAX, CARD17P, PDCD5, CCL21, IL17RA, SOCS3,
C1QC, IL6R, HIF1A, GPR22, IL2RA, NOS2, ANGPT1, EGR1, IKBKB, ADGRE5, CCL18, MAPK14, IRAK1, PCNA, NELFCD, FLG, HYAL2, CSF1R, IL18BP, CCL4, CXCR5, MAP2K3, KANK4, TYMP, AGER,
CCL19, COL1A1, CD86, COL18A1, SAAL1, PLOD2, LILRA2, TNFRSF14, ICAM2, MMP7, CCL7, DCN, TRPV1, LYZ, SUMO1, MMP17, RELA, GLB1, HRH4, STEAP4, TNFSF13B, COXFA4L2, ENPP2, CTSG, IFNG,
PDGFB, ANPEP, MYD88, COG5, IL11, EDA, CX3CR1, MIR346, TREM1, RUNX2, ANXA1, IL16, CCR7, HSH2D, THBS1, CCN4, PARP1, JAK3, FADD, NFATC1, PSORS1C1, F8, PTPN22, PRELP, TGFB2,
ASIC3, CMA1, BGN, VWF, LY6G5C, VIL1, CXCL11, MAP2K7, C1R, SOCS1, VIP, BGLAP, DUS4L, SEMA3C, CD80, PTHLH, IL1R1, SPAM1, IL7, HHAT, ADAMTS16, FCGR1A, FOXP3, RAB6B, NAMPT,
HDAC9, MAPK9, SELP, CR1, KLKB1, BMP7, OLAH, IL17RB, GNG8, STAT4, CD27, SELL, FLT1, HSPA4, MIPOL1, PRKN, CX3CL1, CXCR4, FTL, ALOX5, CASP9, ELANE, GDF5, DNTT, HYAL1,
LOX, ANGPTL2, HLA-DRB1, LPAR1, PTH, IFNB1, CSF1, FRZB, SYVN1, TFRC, MAP3K5, LILRA5, SOD2, UNC93A, RTKN2, CCL8, MCAM, MMP16, FTH1, C1QA, BCL2L1, DYNLRB1, SKIL, CHUK, MASP1,
AOC3, IL21, SENP1, CREB1, TLR9, TSPO, KLK1, SAA4, ANGPTL4, CALCR, OSCAR, CCR3, IL13, LGALS3, PLA2G2F, MXRA5, IL18RAP, C1S, EIF2AK3, PLPP4, TRAC, CTLA4, MATN1, WDFY3, MMP15,
MMP12, FOLR2, CFP, TIE1, CSN1S1, NGF, TNN, GZMB, CD22, RELB, GLS, TRBC1, MKI67, TP53AIP1, DPP4, AREG, ERV3-1, CXCR1, AP3D1, CCN1, TACR1, MMP28, SFRP1, ETS2, MATN3,
ADM, IRF3, BIRC5, NR3C1, CXCR2, PTPRC, TXN, IL22RA1, IDO1, CCL4L1, LAP3, GAPDH, GPI, VCAN, CISH, LAX1, MMP25, C3, IGHV5-51, TPSD1, CD83, XIAP, LTB4R, SYK, ETS1,
MIR223, E2F2, S100A4, TBX21, ANKRD34B, NCAM1, GLS2, ADIPOR1, HCST, TNIP1, LGALS3BP, DEFB103B, CLEC10A, HAPLN1, ANKLE2, IRF1, HMOX1, TLR7, TNFSF18, STAT6, ADAM15, LTF, CD276, DNAJC6, PDPN,
ANGPT2, FUT4, ADAM8, CHST4, GJB6, CD5, HP, SPG7, CXCL2, LGALS1, SRC, KIF12, TIRAP, IL34, CCR4, TYROBP, LTBR, HPR, RETN, HLA-C, MBTPS1, TH, LILRB2, PGF, RPL18,
TRAF2, PRRC2A, NOD2, ESR1, PRF1, TIMP4, ITGA2, GADD45B, SDC3, ADAM17, ICOSLG, LILRA1, BMP6, CLEC12A, PADI1, MARCO, HOXD9, HSD11B1, ANXA2, GPC4, MET, PROK2, ITGA6, RARRES2, SERPINE1,
ADAMTS17, NBPF8, TLR1, HDAC1, IL17C, AICDA, ITGB3, ATF2, AHR, UCMA, AVIL, SNX9, PHOSPHO2, DBP, DNAJB4, SLC7A10, COLEC11, SERPINA4, TNFRSF18, CD6, SPHK1, IFNA1, PLPP5, SFRP4, PYDC1,
TRPV4, IL7R, HTRA1, HDAC4, SMAD2, RXRG, MPO, CFDP1, MMP11, STIL, HECA, DLL3, TINAGL1, CMKLR1, BMP4, PPIA, ADORA3, CIP2A, LAYN, P2RX4, WNT16, LTB, JUND, PGM1, NFKBIE,
FBXO3, PTGDS, TNFRSF13B, NLRP1, JAK1, REL, SLC19A1, MKKS, IL17B, CCL4L2, DNAJA4, MMP20, TREM2, LEP, PLAA, MAP4K3, ITGAV, NOG, TNFRSF10B, CD33, MME, COL10A1, CAST, IGHV4-34, TADA1,
CRH, PDCD1LG2, COL1A2, BTK, BAIAP2L1, CCN6, MGARP, TRIM2, RAMP2, SSC5D, MTX3, IRAK4, ETV4, ADGRG2, EZR, MAB21L2, IFNL1, SS18, MYDGF, FLT3LG, MTX1, MAPT, SV2C, IRAK3, CDKN2B,
SPRED1, LGALS8, CAPN8, CCRL2, BID, ADIPOR2, CHAD, CAPG, CD5L, PSMD3, SSX1, SPAG16, XCR1, TRAF3IP2, RIGI, MAPK13, TREX1, UBE2I, GPRC5A, GDF10, CHID1, FZD10, SSX4B, SSX4, SERPINA1,
SIRT1, WNT1, HOXD11, TTK, CALCRL, MIR19A, POU3F3, MDM4, FAS, CNR2, CORO1A, TTC34, SLC25A19, CASP4, EFNA3, SH3RF1, BST1, SERPINA2, TLE1, MIR22, MRAP, PLA2G2D, FZD5, RNF2, GAB1,
CCL22, KDM2A, TNFAIP8, ADAMDEC1, CCL17, DKK1, B3GAT1, MIA, TNFAIP6, FUT1, EARS2, TPST1, ADAM10, IL26, IER2, CCDC34, CACNA1F, AMBP, NFKBIL1, MIRLET7E, MIR17, RFC2, IRF7, RBPJ, ITIH4,
GPD1L, CDSN, TRAF3, RNF11, CABIN1, HGD, IGF1R, SMARCA5, ROBO3, BBC3, SMS, CLU, SF3B3, MAGEA10, ADGRE2, FPGS, NXT1, RASGRF1, HOXD10, NPY, SFRP5, NSG2, FGL2, DVL3, HDAC7,
CRK, SOD3, CP, IGFBP5, C5, MYRF, COPS5, TRBV5-4, MAPK11, BCL2A1, A2M, TNFAIP3, UNC5A, MBOAT2, SMARCA2, BST2, LAIR1, DAXX, HOXD13, H2AX, DPP9, TF, IGFBP3, ESR2, CCND1,
IRAK2, LAIR2, XRCC4, PLSCR2, VAMP3, STX3, MAGEC1, BPI, MAGEA4, GZMA, COL22A1, CNN1, SUN3, KDM1A, CXCL6, F12, CFI, ANGPTL5, SAT1, KLRB1, TFE3, H3-7, H3-3A, H3-3B, C4A,
SERPINF2, VASH1, MAGEA1, MARCHF8, DVL1, SRSF2, FCGR2A, PMF1, CD1C, CAPN2, DEK, SLC25A29, TLR5, S1PR1, TOLLIP, TNFSF15, IRF9, ILF2, VIPR1, PCLAF, C8B, ANXA7, TNFRSF10A, VNN2, GALNT15,
ERCC6, ANKH, ADA, SPP2, CEMIP, CTF1, PLOD3, CDA, AXIN2, LGSN, NRP1, IMPA1, SNAP23, IL10RB, PID1, CLEC4C, MFAP5, ALCAM, SERPINC1, CAT, OPTC, LOXL3, IL27RA, IGFBP2, TGFBR1,
CDC25A, EGLN2, MNDA, VASN, TWIST1, ELF3, TNFRSF10C, ATP1A1-AS1, PPARA, BMPR1A, PDGFD, ABCG2, HDAC3, IL10RA, IBSP, IGF2, ANXA11, KIR3DL2, HSPA5, VILL, PSAT1, HEXD, IL20RB, PI16, CLEC1B,
AURKB, PML, H1-5, RIPK2, TGS1, ZC3H12A, SUMO3, CITED2, IL19, TRPM8, SLC22A4, GDF15, BMX, RGMB, PROM1, SOX10, CRY2, CLCF1, NSF, TANK, OGA, WEE1, CRTAC1, IFNGR2, KLRD1,
AHSG, IL5, MSH3, CLEC4E, LILRA3, BCL2, LCA10, POSTN, HOXD12, RASSF1, ANGPT4, ADORA2A, SUMO2, CCL23, HSF1, AQP1, PARG, POT1, ANGPTL7, PSTPIP1, RIN2, MAGEA3, EGLN3, CDKN1A, CRYZ,
PIH2, RAC3, RTKN, KRT36, HYAL4, NFKBIB, RAC1, NDUFB8, UCN3, IL20RA, THBS2, SERPINB1, CD200R1, TBX1, ANGPTL1, KLK11, STX2, SULT2A1, TAGLN, G0S2, GNPDA1, WNT5A, SIRT6, DEFA6, ALX4,
PRAMEF20, PLAT, LPAR2, OAT, SDC4, BIRC3, PANX3, RANGRF, SUMF2, ARRB1, MADCAM1, ADAM22, G3BP1, CCL25, C1QB, TMC6, PLEC, BMI1, DEFB4A, HDAC11, NOTCH2NLA, RPS6KA5, MST1, IGFBP7, TENM1,
LAPTM5, DEFB103A, NCR3, BCAP29, NOTCH2, ART3, DNMT1, LHX2, ENO1, PIR, HLA-DRB4, PSG5, GC, IL33R, SRXN1, PADI3, BMAL2, FURIN, HLA-DRB5, TRPA1, AIF1, KLRG1, PTPN1, FOXO1, SIGIRR,
IRX1, PART1, IDUA, C4BPA, COL5A1, UBC, DPP8, CENPE, KDR, CXXC5, FGF8, ABCC1, ILF3, PIK3CA, GPX5, LIFR, FMOD, CST4, RPS27A, FCN1, PSMB11, GPX4, FGF5, RASIP1

Set: synovial tissue
Synovial tissue can be found in tendons (tissues that connect muscle to bone), bursae (fluid-filled, cushioning sacs found in spaces between tendons, ligaments, and bones), and the cavity (hollow enclosed area) that separates the bones of a freely movable joint, such as the knee or elbow. (BRENDA Tissue and Enzyme Source Ontology, BTO_0001338)
